GO term: ASAP complex
Species: Sus scrofa
Database: Gene Ontology annotations
Description: A protein complex involved in regulation of mRNA processing and apoptosis. It binds to RNA in a sequence-independent manner and is recruited to the EJC prior to or during the splicing process. In humans the core proteins are RNPS1, SAP18 and ACIN1.
Identifier: GO:0061574
Parent terms: is a protein-containing complex
Aspect: cellular component
Evidence codes: IBA biological aspect of ancestor; IEA electronic annotation

Genes annotated directly (3):
- RNPS1 (RNA binding protein with serine rich domain 1): part of, IBA; IEA
- SAP18 (Sin3A associated protein 18): part of, IEA
- SART3 (spliceosome associated factor 3, U4/U6 recycling protein): part of, IBA
